Gene set: CG8159
Species: Drosophila melanogaster
Database: FlyEnrichr library GO Molecular Function 2018
Set type: genes annotated to a Gene Ontology molecular function

Genes (23):
- Su(z)2 (Suppressor of zeste 2)
- Taf1 (TBP-associated factor 1)
- rad50 (rad50)
- hkb (huckebein)
- Taf2 (TBP-associated factor 2)
- CG1529 (uncharacterized protein)
- Prim2 (DNA primase subunit 2)
- His2A:CG33865 (histone H2A)
- Ptx1 (Ptx1)
- Prim1 (DNA primase subunit 1)
- Taf4 (TBP-associated factor 4)
- Gnf1 (Germ line transcription factor 1)
- mud (mushroom body defect)
- SMC6 (Structural maintenance of chromosomes 6)
- His2A:CG33862 (histone H2A)
- Antp (Antennapedia)
- Taf13 (TBP-associated factor 13)
- CG8142 (uncharacterized protein)
- ind (intermediate neuroblasts defective)
- cas (castor)
- CG31612 (uncharacterized protein)
- su(Hw) (suppressor of Hairy wing)
- dati (datilografo)
